Organism: Homo sapiens
Source: DISEASES (Jensen lab), experiments channel; confidence from 1 to 5

Genes annotated directly: confidence 1, TIGA (13):
- FADS2 (fatty acid desaturase 2)
- MYRF (myelin regulatory factor)
- NBPF3 (NBPF member 3)
- DAGLA (diacylglycerol lipase alpha)
- ALPL (alkaline phosphatase, biomineralization associated)
- FADS3 (fatty acid desaturase 3)
- FLNB (filamin B)
- FEN1 (flap structure-specific endonuclease 1)
- SLMAP (sarcolemma associated protein)
- TMEM258 (transmembrane protein 258)
- RAP1GAP (RAP1 GTPase activating protein)
- RAB3IL1 (RAB3A interacting protein like 1)
- FADS1 (fatty acid desaturase 1)

Genes annotated directly: confidence 2, TIGA (7):
IL6, LPA, PALMD, PLG, PLPPR4, STEAP1B, TOMM7

Term: aortic valve stenosis
An aortic valve disease that is characterized by narrowing of the heart's aortic valve opening.
Identifier: DOID:1712
Synonyms: aortic stenoses; aortic stenosis; aortic valve stenoses; AS; rheumatic aortic stenosis; rheumatic aortic valve stenosis
Parent terms: is a aortic valve disease; is a Ventricular Outflow Obstruction
